Generalized pseudohypoaldosteronism type 1
Homo sapiens, Orphanet rare diseases and associated genes

A severe form of pseudohypoaldosteronism type 1 characterized by salt wasting in multiple organs including the kidney, colon, and sweat and salivary glands. Presentation is in the first few weeks of life with severe dehydration, vomiting and failure to thrive in association with hyponatremia, hyperkalemia and metabolic acidosis as well as elevated aldosterone and renin levels. No remission is reported and patients suffer from recurrent life-threatening episodes of salt loss.

Identifier: ORPHA:171876
Parent terms: is a Pseudohypoaldosteronism type 1

Associated genes (3):
- SCNN1A (sodium channel epithelial 1 subunit alpha): disease-causing germline mutation(s) (loss of function), PMID:19571553 PMID:23416952 PMID:23762408
- SCNN1B (sodium channel epithelial 1 subunit beta): disease-causing germline mutation(s) (loss of function), PMID:19571553 PMID:23426840
- SCNN1G (sodium channel epithelial 1 subunit gamma): disease-causing germline mutation(s) (loss of function), PMID:11231969 PMID:19571553
